Organism: Mus musculus
Source: Enrichr library MGI Mammalian Phenotype Level 4 2024
Set type: genes associated with a phenotype
Resource: http://www.informatics.jax.org/

Genes (13):
Col19a1, Fendrr, Fzd4, Irf6, Itch, Kit, Krt14, Krt6a, Mmp15, Mogs, Shh, Sox2, Wbp11

Gene list: Abnormal Esophagus Morphology MP:0000467
